Set: GOBP_NEGATIVE_REGULATION_OF_RNA_BIOSYNTHETIC_PROCESS
Species: Mus musculus
Database: MSigDB 2026.2.Mm, GO biological process
Description: negative regulation of RNA biosynthetic process
Exact source: GO:1902679

Members (1369):
5730507C01Rik, A430033K04Rik, Ace2, Actr6, Actrt1, Acvr2b, Adipoq, Aebp1, Aebp2, Ahr, Ahrr, Aicda, Ajuba, Akirin2, Alx1, Amot, Amotl2, Ankrd1, Ankrd2, Ankrd33, Anxa4, Apbb1, Apbb2, Apbb3, Apobec3,
App, Ar, Arid1a, Arid4a, Arid4b, Arid5a, Arid5b, Ark2n, Arx, Asah1, Ascl1, Ascl2, Ascl3, Ascl4, Ascl5, Asxl2, Atf2, Atf3, Atf4, Atf5, Atf7, Atf7ip, Atn1, Atoh8, Atp8b1,
Atxn1, Atxn1l, Aurkb, Axin1, B230307C23Rik, Bach1, Bach2, Bahd1, Bap1, Barx2, Basp1, Batf3, Baz2a, Bcl11a, Bcl3, Bcl6, Bcl6b, Bclaf1, Bcor, Bcorl1, Bend3, Bend5, Bend6, Bhlhe22, Bhlhe40,
Bhlhe41, Bin1, Birc5, Bmal1, Bmi1, Bmp2, Bmp4, Bmp6, Bmp7, Bptf, Brca1, Brd7, Brms1, Brms1l, Btaf1, Btg2, C1d, C1qbp, Cabin1, Calca, Calr, Capn3, Casp1, Casp7, Casp8ap2,
Cav1, Cbfa2t2, Cbfa2t3, Cbfb, Cbx1, Cbx2, Cbx3, Cbx4, Cbx5, Cbx6, Cbx7, Cbx8, Cby1, Cc2d1a, Cc2d1b, Ccar1, Ccar2, Ccdc85b, Ccnd1, Ccnd3, Ccne1, Cd36, Cd38, Cdc73, Cdk2,
Cdk5, Cdk5r1, Cdk6, Cdk9, Cdkl5, Cdkn1b, Cdkn1c, Cdkn2a, Cdx2, Cdx4, Cdyl, Cdyl2, Cebpa, Cebpb, Cebpd, Cebpg, Cela1, Cenpf, Cggbp1, Chd3, Chd4, Chd5, Chd8, Ciart, Cic,
Ciita, Cipc, Cir1, Cited1, Cited2, Clock, Cmtm2a, Cnbp, Cnot1, Cnot2, Cnot7, Commd1, Commd6, Commd7, Cops2, Coq7, Cpeb3, Creb1, Creb3l1, Crebbp, Crebrf, Crebzf, Crem, Cry1, Cry2,
Cryab, Crym, Csf2, Csprs, Ctbp1, Ctbp2, Ctcf, Ctnnb1, Ctnnbip1, Ctnnd1, Ctr9, Cul3, Cux1, Cux2, Cxxc5, Cys1, Dab2, Dab2ip, Dach1, Dact1, Daxx, Dcaf1, Ddit3, Ddx20, Ddx5,
Ddx54, Deaf1, Dedd, Depdc1a, Dhrs7b, Dicer1, Dkk1, Dkk3, Dlg1, Dll4, Dlx1, Dlx2, Dlx4, Dmap1, Dmbx1, Dmrt1, Dnaja3, Dnajb1, Dnajb4, Dnajb5, Dnajb6, Dnajc17, Dnmt1, Dnmt3a, Dnmt3b,
Dnmt3l, Dr1, Drap1, Drd3, Dusp15, Dusp22, Dusp26, Dusp5, E2f1, E2f6, E2f7, E2f8, E4f1, Eapp, Edn1, Ednrb, Eed, Efna1, Egr1, Ehmt1, Ehmt2, Eid1, Eid2, Eid2b, Elane,
Elf2, Elf3, Elk3, Elk4, En1, Eng, Eno1, Eomes, Ep300, Epas1, Epc1, Epo, Ereg, Ern2, Esr1, Esr2, Esrra, Esrrb, Esx1, Ets2, Etv3, Etv5, Etv6, Ezh1, Ezh2,
Ezr, Fabp4, Fam220a, Fasl, Fbln5, Fbp1, Fcor, Ferd3l, Fezf1, Fezf2, Fgf9, Fgfr1, Fgfr2, Fgfr3, Fhl2, Flcn, Flna, Flywch1, Fnip1, Fnip2, Foxa1, Foxa2, Foxc1, Foxc2, Foxd1,
Foxd3, Foxe1, Foxf1, Foxf2, Foxg1, Foxh1, Foxj1, Foxk1, Foxk2, Foxl2, Foxm1, Foxn3, Foxo1, Foxo3, Foxp1, Foxp2, Foxp3, Foxp4, Foxq1, Foxr1, Foxs1, Frk, Fst, Fzd1, Fzd6,
Gabpa, Gadd45a, Gas6, Gata1, Gata2, Gata3, Gata4, Gata5, Gata6, Gatad2a, Gatad2b, Gbp4, Gclc, Gfi1, Gli2, Gli3, Glis1, Glis2, Glis3, Glrp1, Gm15446, Gm16367, Gm17655, Gm21411, Gm45837,
Gm4924, Gm6871, Gmnn, Gon4l, Gps2, Grem1, Gsc, Gstp1, Gtf2ird1, Gzf1, H1f2, H1f3, H1f4, H1f5, Hamp, Hand1, Hand2, Hba-x, Hbb-bh1, Hbb-y, Hbp1, Hcfc1, Hcfc2, Hcls1, Hdac1,
Hdac10, Hdac2, Hdac3, Hdac4, Hdac5, Hdac7, Hdac9, Hdgf, Helt, Hes1, Hes2, Hes3, Hes5, Hes6, Hes7, Hesx1, Hexim1, Hexim2, Hey1, Hey2, Heyl, Hhex, Hic1, Hif1a, Hif1an,
Hinfp, Hipk1, Hipk2, Hipk3, Hivep1, Hjv, Hm629797, Hmbox1, Hmg20a, Hmga1, Hmga2, Hmgb1, Hmgb2, Hmgn2, Hmx1, Hnf1a, Hnf1b, Hnf4a, Hnrnpa2b1, Hnrnpab, Hnrnpk, Hnrnpl, Hnrnpu, Hopx, Hoxa2,
Hoxa7, Hoxb13, Hoxb3, Hoxb4, Hoxb8, Hoxc8, Hoxd8, Hoxd9, Hr, Hsbp1, Hsbp1l1, Hsf1, Hsf4, Hsf5, Hspa1a, Hspa8, Id1, Id2, Id3, Id4, Ifi207, Ifi27, Ifng, Ift172, Igf1r,
Igf2, Ighmbp2, Ikzf1, Ikzf4, Ikzf5, Il1b, Il33, Il4, Ilf3, Impact, Ing1, Ing2, Ing4, Inpp5k, Ins2, Insm1, Insm2, Irak1, Irf1, Irf2, Irf2bp1, Irf2bp2, Irf2bpl, Irf8, Irx1,
Irx2, Irx3, Irx4, Irx6, Isl1, Isx, Jarid2, Jazf1, Jdp2, Jun, Jund, Kank2, Kat14, Kat2a, Kat2b, Kat5, Kat6a, Kat6b, Kat8, Kcnip3, Kctd1, Kctd15, Kdm1a, Kdm2a, Kdm2b,
Kdm4a, Kdm5a, Kdm5b, Kdm5c, Kdm8, Keap1, Khdrbs1, Klf10, Klf11, Klf12, Klf16, Klf17, Klf2, Klf3, Klf4, Klf5, Klf7, Klf8, Kmt5a, L3mbtl1, L3mbtl2, L3mbtl3, L3mbtl4, Lancl2, Larp7,
Lbh, Lcor, Ldb1, Ldb2, Lef1, Lefty1, Lep, Lhx1, Lhx9, Limd1, Lims1, Lin37, Lmcd1, Lmo1, Lmo4, Loxl2, Loxl3, Lpin1, Lrrfip1, Lyar, Macroh2a1, Macroh2a2, Mad2l2, Mael, Maf,
Maf1, Mafk, Magea1, Magea10, Magea4, Magea5, Magea6, Magea8, Mageb11, Mageb16, Mageb18, Mageb2, Mageb4, Mageb5b, Maged1, Magee1, Mageh1, Magel2, Map2k5, Map3k10, Mapk10, Mapk15, Max, Maz, Mbd1,
Mbd2, Mbd3, Mbd3l1, Mbip, Mbtd1, Mcph1, Mdfi, Mdfic, Mdm2, Mdm4, Mecom, Mecp2, Med1, Med13, Med25, Mef2a, Mef2c, Men1, Mepce, Mesp1, Met, Mideas, Mier1, Mier2, Mier3,
Mir7-1, Mitf, Mkx, Mlip, Mlx, Mlxipl, Mmp12, Mnt, Mnx1, Morc1, Morc3, Mospd1, Msc, Msx1, Msx2, Msx3, Mta1, Mta2, Mta3, Mtdh, Mterf3, Muc1, Mup1, Mup11, Mup2,
Mup3, Mup4, Mup5, Mxd1, Mxd3, Mxd4, Mxi1, Myb, Mybbp1a, Myc, Myef2, Myf6, Mynn, Myocd, Myoz1, Myoz2, Mypop, Myt1l, Mzf1, N4bp2l2, Nab1, Nab2, Nacc1, Nacc2, Nanog,
Nck1, Nck2, Ncoa2, Ncor1, Ncor2, Ndn, Ndufa13, Nedd4, Nelfa, Nelfb, Nelfcd, Nelfe, Nepn, Neurog3, Nfatc1, Nfatc2, Nfatc3, Nfatc4, Nfe2l1, Nfe2l3, Nfib, Nfic, Nfil3, Nfix, Nfkb1,
Nfkbia, Nfkbie, Nfx1, Niban2, Nif3l1, Nipbl, Nkap, Nkrf, Nkx2-1, Nkx2-5, Nkx3-1, Nkx3-2, Nkx6-1, Nkx6-2, Nkx6-3, Nmnat1, Noc2l, Nodal, Nog, Nono, Nop53, Nostrin, Notch1, Notch2, Notch3,
Notch4, Npas1, Npat, Nr0b1, Nr0b2, Nr1d1, Nr1d2, Nr1h2, Nr1h3, Nr1h4, Nr1h5, Nr1i2, Nr1i3, Nr2c1, Nr2c2, Nr2e1, Nr2e3, Nr2f1, Nr2f2, Nr2f6, Nr3c1, Nr4a2, Nr4a3, Nr6a1, Nrarp,
Nrg1, Nrip1, Nrip2, Nsd1, Nsd2, Nsd3, Nsmce3, Nupr2, Ogt, Olig2, Olig3, Olr1, Oog1, Oog2, Oog3, Oog4, Osr1, Osr2, Otp, Otud7b, Ovol1, Ovol2, Ovol3, Pa2g4, Paf1,
Parp1, Parp10, Parp14, Parp9, Pasd1, Patz1, Pawr, Pax2, Pax3, Pax4, Pax5, Pax6, Pax9, Pbxip1, Pcbp3, Pcgf1, Pcgf2, Pcgf6, Pcna, Pdcd4, Pdgfb, Pdx1, Peg3, Per1, Per2,
Per3, Pex14, Pfdn5, Phb1, Phb2, Phc1, Phc2, Phc3, Phf12, Phf14, Phf19, Phf21a, Phf24, Phf6, Pias1, Pias2, Pias3, Pias4, Pitx1, Pitx2, Pkia, Pkig, Pla2g10, Platr25, Plcb1,
Plk1, Plk3, Pml, Pole3, Pou1f1, Pou2f1, Pou3f1, Pou3f3, Pou4f1, Pou4f2, Pou5f1, Pou6f1, Ppara, Ppard, Pparg, Pphln1, Ppid, Ppm1f, Ppp1ca, Ppp1r10, Ppp1r13l, Ppp1r15a, Pramel1, Pramel11, Pramel12,
Pramel13, Pramel14, Pramel15, Pramel16, Pramel17, Pramel18, Pramel19, Pramel20, Pramel21, Pramel22, Pramel23, Pramel24, Pramel25, Pramel26, Pramel27, Pramel28, Pramel29, Pramel30, Pramel31, Pramel32, Pramel33, Pramel34, Pramel35, Pramel38, Pramel40,
Pramel41, Pramel42, Pramel43, Pramel44, Pramel45, Pramel46, Pramel47, Pramel48, Pramel5, Pramel51, Pramel53, Pramel6, Pramel7, Prdm1, Prdm11, Prdm12, Prdm13, Prdm14, Prdm16, Prdm2, Prdm5, Prdm6, Prdm8, Prdx5, Prickle1,
Prkn, Prmt2, Prmt5, Prmt6, Prnp, Prop1, Prox1, Prrx1, Psen1, Psen2, Psmc5, Psmd10, Pspc1, Ptch1, Ptgs2os, Pthlh, Ptpn2, Ptprc, Ptprk, Pura, Purb, Pwp1, Qars1, Raly, Ranbp2,
Rara, Rarb, Rarg, Rasd1, Rb1, Rbbp4, Rbbp7, Rbbp8, Rbfox2, Rbl1, Rbm10, Rbm15, Rbpj, Rcor1, Rcor2, Rcor3, Recql5, Rela, Relb, Rere, Rest, Rfc1, Rfx3, Rfx5, Rgn,
Rhox5, Rif1, Ring1, Riox1, Riox2, Ripply1, Ripply2, Ripply3, Rlim, Rnf168, Rnf2, Rnf8, Rorb, Rorc, Rpl10, Rpl11, Rpl23, Rps14, Rps6ka5, Rreb1, Rrp8, Rsf1, Rsl1, Rtf1, Runx1,
Runx1t1, Runx2, Runx3, Ruvbl2, Rxra, Rybp, S100a1, Sall1, Sall2, Sall4, Samd1, Samd11, Samd7, Sap130, Sap18, Sap25, Sap30, Sap30l, Sarnp, Sars1, Satb1, Satb2, Sbno2, Scaf4, Scaf8,
Scai, Scgb1a1, Scmh1, Scml2, Scml4, Scrt1, Scrt2, Scx, Sdcbp, Sdr16c5, Sema4d, Set, Setd5, Setdb1, Setdb2, Setmar, Sfmbt1, Sfmbt2, Sfpq, Sfrp1, Sfrp2, Sfrp4, Sgf29, Shc1, Shh,
Shox2, Sik1, Sik2, Sim2, Sin3a, Sin3b, Sinhcaf, Sirt1, Sirt2, Sirt6, Sirt7, Six1, Six3, Six4, Six5, Ski, Skil, Skor1, Skor2, Sla2, Slfn1, Smad2, Smad3, Smad4, Smad5,
Smad7, Smarca2, Smarca4, Smarca5, Smarcc2, Smarce1, Smo, Smtnl1, Smyd1, Smyd2, Smyd3, Snai1, Snai2, Snai3, Snw1, Snx6, Sorbs3, Sox1, Sox10, Sox11, Sox12, Sox13, Sox14, Sox15, Sox18,
Sox2, Sox21, Sox3, Sox30, Sox4, Sox5, Sox6, Sox7, Sox8, Sox9, Sp100, Sp2, Sp3, Sp5, Spdef, Spen, Spi1, Spindoc, Spop, Sqstm1, Src, Srebf1, Srebf2, Srf, Sry,
St18, Stat1, Stat6, Strap, Strn3, Suds3, Sufu, Sumo1, Supt4a, Supt4b, Supt5, Suv39h1, Suv39h2, Suz12, T, Tada3, Taf3, Taf7, Taf9b, Tagln3, Tal1, Tbl1x, Tbl1xr1, Tbr1, Tbx1,
Tbx15, Tbx18, Tbx2, Tbx20, Tbx21, Tbx22, Tbx3, Tbx6, Tceal7, Tcerg1, Tcf21, Tcf23, Tcf3, Tcf4, Tcf7, Tcf7l1, Tcf7l2, Tcfl5, Tcp10a, Tcp10b, Tcp10c, Tdg, Tenm2, Tet1, Tfap2a,
Tfap2b, Tfap2c, Tfap4, Tfcp2l1, Tfdp1, Tfdp2, Tfec, Tgfb1, Tgfbr1, Tgif1, Tgif2, Thap1, Thap11, Thap7, Thra, Thrb, Timeless, Tle1, Tle2, Tle3, Tle4, Tle5, Tle6, Tle7, Tmbim6,
Tmprss6, Tnf, Tnfrsf4, Tnfsf11, Tnfsf4, Tnp1, Tob1, Tob2, Tpr, Traf3ip1, Traf6, Traf7, Trerf1, Trib1, Trib3, Trim11, Trim24, Trim27, Trim28, Trim29, Trim37, Trim6, Trim66, Trp53, Trp63,
Trps1, Trpv1, Trpv4, Tsc22d3, Tsc22d4, Tsg101, Tshz3, Twist1, Twist2, Txn1, Txnip, Uba3, Ube2i, Uhrf1, Uimc1, Uri1, Usp2, Usp3, Uxt, Vax1, Vax2, Vdr, Vegfa, Vgll4, Vhl,
Vsx2, Wdr5, Wdr82, Wdtc1, Wfs1, Wnt10b, Wnt4, Wnt5a, Wt1, Wtip, Wwc1, Wwc2, Wwp1, Wwp2, Wwtr1, Xbp1, Xcl1, Xpo1, Xrcc5, Xrcc6, Yaf2, Yap1, Ybx1, Ybx3, Yeats2,
Ylpm1, Ywhab, Ywhaq, Ywhaz, Yy1, Zbed6, Zbtb1, Zbtb10, Zbtb12, Zbtb14, Zbtb16, Zbtb18, Zbtb2, Zbtb20, Zbtb21, Zbtb24, Zbtb25, Zbtb32, Zbtb33, Zbtb34, Zbtb38, Zbtb4, Zbtb42, Zbtb45, Zbtb46,
Zbtb49, Zbtb5, Zbtb6, Zbtb7a, Zbtb7b, Zbtb8a, Zc3h12a, Zc3h4, Zc3h6, Zc3h8, Zeb1, Zeb2, Zfhx3, Zfp1005, Zfp1006, Zfp1007, Zfp111, Zfp112, Zfp12, Zfp128, Zfp13, Zfp131, Zfp148, Zfp174, Zfp182,
Zfp189, Zfp202, Zfp217, Zfp219, Zfp239, Zfp24, Zfp263, Zfp273, Zfp281, Zfp296, Zfp3, Zfp318, Zfp329, Zfp35, Zfp354a, Zfp354b, Zfp354c, Zfp36, Zfp366, Zfp382, Zfp386, Zfp397, Zfp418, Zfp423, Zfp438,
Zfp451, Zfp457, Zfp458, Zfp469, Zfp473, Zfp488, Zfp503, Zfp512b, Zfp523, Zfp536, Zfp541, Zfp551, Zfp558, Zfp568, Zfp57, Zfp595, Zfp605, Zfp608, Zfp639, Zfp652, Zfp653, Zfp668, Zfp683, Zfp688, Zfp692,
Zfp703, Zfp706, Zfp708, Zfp729a, Zfp738, Zfp746, Zfp748, Zfp750, Zfp759, Zfp777, Zfp800, Zfp809, Zfp819, Zfp827, Zfp9, Zfp90, Zfp92, Zfp932, Zfp948, Zfp955a, Zfp955b, Zfp975, Zfp978, Zfp982, Zfp993,
Zfpm1, Zfpm2, Zfta, Zglp1, Zgpat, Zhx1, Zhx2, Zhx3, Zic2, Zkscan17, Zkscan3, Zmym2, Zmym5, Zmynd11, Zmynd15, Zmynd8, Znhit1, Zp3, Zscan10
